Marburg virus - Musoke, Kenya, 1980: curated Gene Ontology annotations
Source: UniProt-GOA
Evidence codes: EXP inferred from experiment; IDA direct assay; IPI physical interaction; ISS sequence or structural similarity

negative stranded viral RNA replication (biological process, GO:0039689)
- L (RNA-directed RNA polymerase L): involved in, IDA PMID:9971816

negative stranded viral RNA transcription (biological process, GO:0039697)
- L: involved in, IDA PMID:9971816

viral budding from plasma membrane (biological process, GO:0046761)
- VP40 (Matrix protein VP40): involved in, IDA PMID:14963134

host cell endomembrane system (cellular component, GO:0033645)
- VP40: located in, EXP PMID:11799178
- VP24 (Membrane-associated protein VP24): located in, EXP PMID:16227263

host cell late endosome membrane (cellular component, GO:0044185)
- VP40: located in, EXP PMID:11799178

host cell plasma membrane (cellular component, GO:0020002)
- VP40: located in, EXP PMID:11799178; located in, EXP PMID:28580138
- VP24: located in, EXP PMID:16227263
- GP (Envelope glycoprotein): located in, ISS

viral nucleocapsid (cellular component, GO:0019013)
- NP (Nucleoprotein): part of, IDA PMID:9791031
- L: part of, IDA PMID:9791031
- VP30 (Transcriptional activator VP30): part of, IDA PMID:9791031
- VP24: part of, IDA PMID:12191476
- VP35 (Polymerase cofactor VP35): part of, IDA PMID:9791031

virion membrane (cellular component, GO:0055036)
- VP40: located in, EXP PMID:14963134
- VP24: located in, EXP PMID:16227263
- GP: located in, ISS

GTPase activity (molecular function, GO:0003924)
- L: enables, ISS

protein binding (molecular function, GO:0005515)
- VP40: enables, IPI with UniProtKB:Q9HAU4 PMID:33673144; enables, IPI with UniProtKB:Q96J02 PMID:37100772
